# T99-Vena-Cava Male 2W

Organism: Rattus norvegicus
Source: Enrichr library MoTrPAC 2023
Set type: genes responding to endurance training in rat tissues
Resource: https://motrpac-data.org/

Up-regulated or higher (7):
Zbtb33, Gucy2g, AABR07051562.1, Actn3, Tnnc2, Myl11, Myh1

Down-regulated or lower (10):
- A2m (alpha-2-macroglobulin)
- Cd177 (CD177 molecule)
- Cxcr1 (C-X-C motif chemokine receptor 1)
- Dcun1d2 (defective in cullin neddylation 1 domain containing 2)
- Foxa2 (forkhead box A2)
- Igsf5 (immunoglobulin superfamily, member 5)
- Jhy (junctional cadherin complex regulator)
- Spag4 (sperm associated antigen 4)
- St8sia3 (ST8 alpha-N-acetyl-neuraminide alpha-2,8-sialyltransferase 3)
- Tacstd2 (tumor-associated calcium signal transducer 2)
